mitotic cleavage furrow formation
Homo sapiens, Gene Ontology annotations

Any cleavage furrow formation that is involved in mitotic cell cycle.

Identifier: GO:1903673
Parent terms: is a cleavage furrow formation; is a mitotic cytokinetic process
Aspect: biological process
Evidence codes: IDA direct assay; IMP mutant phenotype

Genes annotated directly (2):
- PLK1 (polo like kinase 1): involved in, IDA PMID:19468300
- RHOA (ras homolog family member A): involved in, IMP PMID:16103226
